# MTRR

Organism: Homo sapiens
Source: miEAA, NPInter mature

microRNAs (86):
- hsa-miR-128-3p
- hsa-miR-132-3p
- hsa-miR-493-3p
- hsa-miR-195-3p
- hsa-miR-548k
- hsa-miR-216a-3p
- hsa-miR-194-5p
- hsa-miR-539-5p
- hsa-miR-4429
- hsa-miR-2052
- hsa-miR-300
- hsa-miR-488-3p
- hsa-miR-7-2-3p
- hsa-miR-410-3p
- hsa-miR-320d
- hsa-miR-320b
- hsa-miR-212-5p
- hsa-miR-3065-3p
- hsa-miR-96-5p
- hsa-miR-136-3p
- hsa-miR-340-3p
- hsa-miR-330-3p
- hsa-miR-589-3p
- hsa-miR-527
- hsa-miR-2053
- hsa-miR-655-3p
- hsa-miR-326
- hsa-miR-518a-3p
- hsa-miR-500b-5p
- hsa-miR-138-1-3p
- hsa-miR-154-3p
- hsa-miR-500a-3p
- hsa-miR-323b-3p
- hsa-miR-15b-3p
- hsa-miR-1179
- hsa-miR-889-3p
- hsa-miR-19b-1-5p
- hsa-miR-501-3p
- hsa-miR-2113
- hsa-miR-20a-3p
- hsa-miR-7-1-3p
- hsa-miR-3143
- hsa-miR-19a-3p
- hsa-miR-16-1-3p
- hsa-miR-16-2-3p
- hsa-miR-543
- hsa-miR-520f-3p
- hsa-miR-320c
- hsa-miR-212-3p
- hsa-miR-381-3p
- hsa-miR-556-3p
- hsa-miR-362-5p
- hsa-miR-3115
- hsa-miR-495-3p
- hsa-miR-217-5p
- hsa-miR-431-3p
- hsa-miR-190a-5p
- hsa-miR-30d-3p
- hsa-miR-4310
- hsa-miR-205-5p
- hsa-miR-30a-3p
- hsa-miR-802
- hsa-miR-30c-1-3p
- hsa-miR-624-3p
- hsa-miR-143-3p
- hsa-miR-513b-5p
- hsa-miR-338-3p
- hsa-miR-6088
- hsa-miR-1271-3p
- hsa-miR-19b-2-5p
- hsa-miR-99b-3p
- hsa-miR-493-5p
- hsa-miR-579-3p
- hsa-miR-30e-3p
- hsa-miR-6893-3p
- hsa-miR-125b-2-3p
- hsa-miR-144-3p
- hsa-miR-182-3p
- hsa-miR-4770
- hsa-miR-487a-3p
- hsa-miR-409-5p
- hsa-miR-656-3p
- hsa-miR-99a-3p
- hsa-miR-30b-3p
- hsa-miR-646
- hsa-miR-548c-3p
